Organism: Mus musculus
Source: Alliance of Genome Resources curated wild-type expression
Aspect: anatomical structure

Genes expressed here (13):
- Cdkn1c (cyclin dependent kinase inhibitor 1C): (TS19, RNA in situ) PMID:10446277
- Gad1 (glutamate decarboxylase 1): (TS20, immunohistochemistry) PMID:17969168
- Foxe3 (forkhead box E3): (TS20, RNA in situ) PMID:10890982; (TS19, RNA in situ) PMID:10890982
- Jag1 (jagged 1): (TS20, RNA in situ) PMID:19389370; (TS20, immunohistochemistry) PMID:19389370
- Edn1 (endothelin 1): (TS20, RNA in situ) PMID:8575440
- Pax6 (paired box 6): (TS20, immunohistochemistry) PMID:17306631
- Smad5 (SMAD family member 5): (TS20, immunohistochemistry) PMID:12117821
- Gad2 (glutamic acid decarboxylase 2): (TS20, immunohistochemistry) PMID:17969168
- Thbs1 (thrombospondin 1): (TS19, immunohistochemistry) PMID:15325561; (TS20, immunohistochemistry) PMID:15325561
- Smad9 (SMAD family member 9): (TS20, immunohistochemistry) PMID:12117821
- Sox1 (SRY (sex determining region Y)-box 1): (TS20, immunohistochemistry) PMID:17306631; (TS19, knock-in reporter) PMID:17306631; 2 more
- Smad1 (SMAD family member 1): (TS20, immunohistochemistry) PMID:12117821
- Map3k5 (mitogen-activated protein kinase kinase kinase 5): (TS19, RNA in situ) PMID:17602894

Structure: lens vesicle posterior epithelium
Identifier: EMAPA:17306
Parent terms: part of lens vesicle epithelium
